# embryonic brain

Organism: Homo sapiens
Source: Harmonizome dataset TISSUES Curated Tissue Protein Expression Evidence Scores
Set type: tissue
Association: protein-tissue associations by integrating evidence from manual literature curation
Measurement: association by literature curation

Genes (12):
- CCNH (cyclin H)
- CPLANE1 (ciliogenesis and planar polarity effector complex subunit 1)
- CPSF7 (cleavage and polyadenylation specific factor 7)
- CSNK1G3 (casein kinase 1 gamma 3)
- EYA2 (EYA transcriptional coactivator and phosphatase 2)
- FGFR1 (fibroblast growth factor receptor 1)
- FGFR2 (fibroblast growth factor receptor 2)
- LYSET (lysosomal enzyme trafficking factor)
- NTRK1 (neurotrophic receptor tyrosine kinase 1)
- PROX1 (prospero homeobox 1)
- SORBS2 (sorbin and SH3 domain containing 2)
- TPR (translocated promoter region, nuclear basket protein)
